# H3K4me2_IMR90 (part 1 of 2)

Organism: Homo sapiens
Source: Harmonizome dataset Roadmap Epigenomics Histone Modification Site Profiles
Set type: histone modification site profile
Association: gene-histone modification site profile associations by modification of histone near gene in cell or tissue
Measurement: histone DNA-binding by ChIP-seq

Genes (5335):
A2M A4GALT AADAT AAGAB AAMDC AARD AARS1 AARS2 AARSD1 AASDH ABAT ABCA17P ABCA3 ABCA5 ABCA6 ABCB4 ABCB7 ABCC6 ABCC6P1 ABCD2 ABCF2 ABCG1 ABCG2 ABCG4 ABHD11
ABHD12 ABHD12B ABHD14A ABHD14A-ACY1 ABHD14B ABHD17B ABHD18 ABHD6 ABI3 ABITRAM ABL2 ABLIM2 ABT1 ABTB1 ABTB2 ACACA ACAD10 ACAD8 ACAD9 ACADL ACADS ACADSB ACAN ACAT2 ACBD7
ACCS ACHE ACIN1 ACKR3 ACO2 ACOT1 ACOT11 ACOT12 ACOT4 ACOT8 ACOX3 ACP7 ACRBP ACSL1 ACSM3 ACSS1 ACSS3 ACTBL2 ACTC1 ACTL6A ACTL6B ACTN2 ACTR10 ACTR1A ACTR5
ACTR6 ACVR1C ACYP1 ACYP2 ADA ADAM11 ADAM15 ADAM22 ADAM23 ADAMTS14 ADAMTS17 ADAMTS20 ADAMTS3 ADAMTS7 ADAMTSL1 ADAMTSL4 ADAP1 ADAT2 ADCK1 ADCK5 ADCY1 ADGB ADGRD1 ADGRD2 ADGRF4
ADGRG2 ADGRL1 ADGRV1 ADH1B ADH1C ADH5 ADIPOR2 ADISSP ADORA2A-AS1 ADPGK ADPRH ADPRM ADRA1D ADRA2A AFAP1L1 AFDN AFDN-DT AFG2A AFG3L1P AFTPH AGA AGBL2 AGBL5 AGFG2 AGK
AGMAT AGPAT5 AGPS AGT AGTPBP1 AGTR1 AHI1-DT AHNAK2 AHSA1 AIDA AIF1L AIG1 AIRE AK7 AK9 AKAIN1 AKAP1 AKAP5 AKAP8L AKAP9 AKR1B10 AKR1E2 AKR7A2 AKR7A3 AKT1S1
AKT3 AKTIP ALCAM ALDH1A2 ALDH1L1 ALDH3A2 ALDH5A1 ALDH6A1 ALDOC ALG10 ALG10B ALG11 ALG12 ALG14 ALG2 ALG3 ALG5 ALG6 ALG8 ALKBH1 ALKBH3 ALKBH4 ALKBH6 ALOX15 ALOX5
ALPK1 ALPK2 ALPL ALX1 AMBRA1 AMDHD1 AMER2 AMIGO1 AMN1 AMOT AMZ2 ANAPC1 ANAPC10 ANAPC15 ANAPC2 ANAPC7 ANK2 ANK3 ANKEF1 ANKIB1 ANKLE1 ANKMY2 ANKRA2 ANKRD10 ANKRD13D
ANKRD16 ANKRD18B ANKRD18DP ANKRD19P ANKRD20A5P ANKRD22 ANKRD26 ANKRD27 ANKRD28 ANKRD29 ANKRD31 ANKRD35 ANKRD36 ANKRD36B ANKRD36BP2 ANKRD40 ANKRD42 ANKRD45 ANKRD49 ANKRD55 ANKRD6 ANKRD63 ANKRD9 ANKS1A ANKS1B
ANKS3 ANKZF1 ANO3 ANO5 ANTKMT ANXA11 ANXA4 ANXA7 AOPEP AOX1 AP1AR AP1B1 AP1S3 AP2A1 AP3B2 AP3S1 AP4B1 AP4M1 AP5M1 AP5Z1 APBA3 APBB2 APBB3 APC2 APCDD1L
APEX1 APEX2 APH1B APLF APLN APLP1 APOBEC3B APOBEC3G APOD APOE APOL1 APOL4 APOL6 APOM APOO APOOL AQP3 AQP5 AQR ARAP2 ARB2A ARC ARFGEF1 ARFGEF3 ARFIP2
ARFRP1 ARG2 ARHGAP11B ARHGAP12 ARHGAP20 ARHGAP23 ARHGAP24 ARHGAP26 ARHGAP42 ARHGAP44 ARHGAP45 ARHGDIG ARHGEF10 ARHGEF16 ARHGEF37 ARHGEF40 ARHGEF6 ARHGEF9 ARID4A ARID4B ARIH2 ARK2C ARL15 ARL16 ARL2
ARL2-SNX15 ARL5A ARL6 ARMC2 ARMC3 ARMC6 ARMH1 ARMH4 ARNT2 ARRDC2 ARRDC4 ARSA ARSG ARSL ART5 ARV1 AS3MT ASAH2B ASAP1-IT1 ASAP3 ASB13 ASB16 ASB16-AS1 ASB2 ASB3
ASB7 ASB8 ASF1A ASH1L ASIC1 ASIC4 ASIP ASNS ASNSD1 ASPHD1 ASPHD2 ASPNAT ASRGL1 ASTE1 ASXL3 ATAD2B ATAD3B ATE1 ATF1 ATF6 ATG10 ATG12 ATG13 ATG16L2 ATG3
ATG4C ATG9A ATIC ATL2 ATM ATOH1 ATOSA ATOSB ATP10D ATP11C ATP13A2 ATP1A1-AS1 ATP1A3 ATP1B2 ATP23 ATP2A3 ATP2B2 ATP2C2 ATP5F1C ATP5MC1 ATP5ME ATP5MK ATP5PB ATP5PD ATP6AP1
ATP6AP2 ATP6V0D1 ATP6V1C2 ATP6V1D ATP6V1F ATP8A2 ATP8B2 ATP8B3 ATP9B ATR ATRNL1 AUNIP AUP1 AUTS2 AVEN AXDND1 AXIN1 B3GALNT1 B3GALT5-AS1 B4GALNT3 B4GALNT4 BABAM1 BAG1 BAG5 BAHD1
BAIAP2 BANF1 BANK1 BAP1 BARX1 BATF2 BATF3 BBIP1 BBLN BBOF1 BBS1 BBS12 BBS4 BBS5 BBS9 BCAM BCAN BCAS2 BCAS3 BCAT2 BCKDHA BCKDHB BCKDK BCL10 BCL11A
BCL11B BCL2 BCL2A1 BCL2L10 BCL2L12 BCL6B BCO1 BCO2 BCS1L BEAN1 BEND5 BEX2 BEX4 BHLHE22 BHMT BHMT2 BICDL1 BIK BIN1 BIRC2 BIRC3 BLM BLNK BLOC1S5 BLOC1S5-TXNDC5
BLTP2 BLTP3A BLVRA BLVRB BMP3 BMP8A BMP8B BMPR1B BMS1 BMS1P4 BOLA1 BOLA3 BOLA3-DT BOLL BOP1 BORA BPHL BPNT1 BRAP BRCA1 BRD3OS BRD7 BRD8 BRD9 BRF1
BRF2 BRINP2 BRIX1 BRMS1L BRPF1 BRPF3 BSCL2 BSDC1 BSN BSN-DT BST1 BSX BTAF1 BTBD6 BTBD9 BTD BTN3A2 BUD13 BUD31 C10orf53 C11ORF48 C11orf52 C11orf65 C11orf71 C12orf42
C12orf56 C12orf60 C14orf119 C14orf39 C15orf40 C16orf46 C17orf107 C17orf67 C18ORF21 C18orf54 C19orf38 C19orf44 C19orf47 C19orf48P C19orf73 C1GALT1C1 C1orf159 C1orf174 C1orf74 C1QL1 C1QTNF2 C1QTNF4 C1QTNF6 C1RL-AS1 C21orf58
C22orf15 C2orf42 C2orf72 C2orf76 C3 C3AR1 C3orf62 C3orf70 C3orf80 C4orf46 C4orf51 C5orf22 C5orf34 C5orf63 C6orf118 C6orf52 C7 C7orf57 C9orf163 C9orf43 C9orf50 C9orf72 C9orf78 CA11 CA12
CA13 CA14 CA2 CA3 CA5B CA7 CA8 CABCOCO1 CACFD1 CACHD1 CACNA1A CACNA1D CACNA1G CACNA2D3 CACNB2 CACNG4 CACTIN-AS1 CADM2 CADPS2 CALB1 CALB2 CALCRL CAMK1D CAMK2N2 CAMK4
CAMKV CAMSAP1 CAMSAP3 CAMTA2 CAPN10 CAPN7 CAPRIN2 CAPS2 CAPSL CARD10 CARD11 CARD8-AS1 CARMIL1 CARMIL3 CARNS1 CASC15 CASC3 CASP10 CASTOR1 CAT CAVIN3 CAVIN4 CBX2 CBX3P2 CBX7
CBY1 CC2D1A CC2D2A CC2D2B CCDC102A CCDC121 CCDC122 CCDC124 CCDC13 CCDC134 CCDC136 CCDC137 CCDC138 CCDC144BP CCDC149 CCDC15 CCDC150 CCDC157 CCDC160 CCDC167 CCDC169 CCDC169-SOHLH2 CCDC171 CCDC175 CCDC178
CCDC180 CCDC181 CCDC185 CCDC22 CCDC24 CCDC25 CCDC28B CCDC3 CCDC32 CCDC38 CCDC39 CCDC43 CCDC47 CCDC6 CCDC61 CCDC62 CCDC63 CCDC66 CCDC68 CCDC69 CCDC7 CCDC74A CCDC74B CCDC81 CCDC82
CCDC83 CCDC88C CCDC93 CCDC97 CCDC9B CCKBR CCN3 CCN5 CCNA1 CCNE1 CCNE2 CCNF CCNI2 CCNK CCNL2 CCNQ CCPG1 CCRL2 CCT5 CCZ1 CCZ1B CD164 CD177 CD24 CD320
CD38 CD40 CD58 CD74 CD8A CD9 CD96 CD99L2 CDADC1 CDC123 CDC14B CDC23 CDC25C CDC26 CDC37 CDC37L1 CDC42BPB CDC42EP5 CDC42SE1 CDCA4 CDCA5 CDCP2 CDH15 CDH18 CDH23
CDH24 CDHR1 CDK16 CDK19 CDK5R1 CDK5R2 CDK5RAP1 CDK5RAP3 CDK9 CDKAL1 CDKL2 CDKL3 CDKL4 CDNF CDO1 CDPF1 CDS1 CDT1 CDYL2 CEBPA CEBPZ CECR2 CECR7 CELF4 CELF5
CELF6 CELSR2 CELSR3 CENATAC CENPBD1P CENPH CENPK CENPL CENPO CENPP CENPQ CENPV CEP104 CEP126 CEP131 CEP135 CEP152 CEP162 CEP192 CEP250 CEP41 CEP43 CEP44 CEP57 CEP70
CEP72 CEP76 CEP78 CEP83 CEP89 CERCAM CERS1 CERS4 CERT1 CES1P1 CES4A CETN2 CFAP119 CFAP144 CFAP161 CFAP206 CFAP20DC CFAP210 CFAP221 CFAP263 CFAP298 CFAP300 CFAP36 CFAP410 CFAP418
CFAP43 CFAP44 CFAP45 CFAP46 CFAP65 CFAP69 CFAP70 CFAP73 CFAP74 CFAP90 CFAP91 CFAP92 CFTR CGN CGNL1 CH25H CHAC2 CHAD CHAF1B CHCHD1 CHCHD4 CHCHD5 CHCHD6 CHCHD7 CHD9
CHDH CHERP CHFR CHGA CHGB CHIC1 CHKB CHKB-CPT1B CHMP1A CHMP4A CHMP4C CHN1 CHN2 CHPT1 CHRAC1 CHRDL1 CHRDL2 CHRNA1 CHRNA5 CHRNA7 CHRNB1 CHRNB2 CHRNB4 CHST10 CHST13
CHST14 CHST6 CHTF18 CHTF8 CHUK CHURC1 CHURC1-FNTB CIAO1 CIAPIN1 CIART CIB2 CIBAR1 CIBAR1-DT CIDEA CIDEB CILP CILP2 CIMAP3 CIMIP2C CIMIP6 CINP CIPC CISD2 CIT CITED1
CKMT2 CLASP1 CLBA1 CLCC1 CLCN2 CLCN7 CLDN12 CLDN23 CLEC2L CLEC3B CLGN CLMB CLMN CLN6 CLOCK CLP1 CLPSL2 CLPTM1L CLSTN1 CLSTN2 CLSTN3 CLUHP3 CLVS2 CLYBL CMAHP
CMPK1 CMPK2 CMSS1 CMTM8 CMYA5 CNKSR2 CNOT3 CNOT6 CNOT6L CNOT9 CNP CNPY1 CNPY2 CNPY4 CNTN5 CNTNAP2 CNTROB COA1 COA4 COA5 COA8 COBLL1 COG5 COG8 COL11A1
COL14A1 COL16A1 COL21A1 COL23A1 COL25A1 COL27A1 COL4A3 COL4A4 COL4A5 COL6A4P1 COLCA1 COLEC10 COLQ COMMD10 COMMD3 COMMD3-BMI1 COMMD4 COMMD7 COPE COPG1 COPG2 COPS2 COPS6 COPS7A COQ10B
COQ3 COQ5 COQ6 COQ8A COQ9 CORO1A CORO2A CORO6 COX11 COX14 COX17 COX18 COX4I1 COX5B COX6B1 COXFA4L3 CPA1 CPA5 CPA6 CPE CPEB1 CPLANE1 CPLANE2 CPLX1 CPLX3
CPM CPNE2 CPNE4 CPNE7 CPSF2 CPSF4 CPSF7 CPT1B CPT1C CPTP CPXM1 CR1 CR1L CR2 CRACDL CRACR2A CRADD CRAT CREB3L4 CREB5 CREG1 CREG2 CRELD1 CRELD2 CRIP3
CRIPT CRNDE CRPPA CRYBA2 CRYBG1 CRYGD CRYL1 CS CSPP1 CSRNP3 CSTF1 CSTF2 CSTF2T CSTPP1 CTAGE1 CTDP1 CTNNA2 CTNNBIP1 CTNND2 CTNS CTSC CTSH CTSK CTSO CTU1
CTU2 CTXN2 CUTA CUTC CWF19L1 CWF19L2 CX3CL1 CXADR CXCL1 CXCL10 CXCL2 CXCL3 CXCL5 CXCL6 CXCL8 CXCR4 CXCR6 CXorf58 CXXC4 CYB561 CYB5D1 CYB5D2 CYB5R1 CYB5R2 CYC1
CYFIP1 CYFIP2 CYP24A1 CYP26A1 CYP26B1 CYP27C1 CYP2J2 CYP2S1 CYP2U1 CYP39A1 CYP3A7 CYP46A1 CYP4V2 CYP7B1 CYRIB CYSTM1 CYTH2 CYYR1 D2HGDH DAAM2 DACH2 DAGLA DAPK1 DAPK2 DAPK3
DARS2 DBF4 DBF4B DBT DBX2 DCAF1 DCAF11 DCAF16 DCAF17 DCAF6 DCDC1 DCHS1 DCHS2 DCLK1 DCLRE1B DCPS DCTN5 DCTN6 DCTPP1 DCUN1D4 DDB1 DDIT4L DDN DDO DDX11
DDX11L2 DDX12P DDX19A DDX23 DDX42 DDX49 DDX50 DDX51 DDX54 DDX59 DDX60 DDX60L DEDD DEF8 DELE1 DEMA1 DENND11 DENND2C DENND6B DENR DEPDC5 DERL2 DERL3 DESI1 DET1
DEXI DFFB DGAT2 DGCR2 DGCR5 DGCR6 DGCR6L DGKE DGKG DGKI DGKZ DGUOK DHCR7 DHDH DHFR DHODH DHPS DHRS1 DHRS13 DHRS3 DHRS4 DHRS4L1 DHRS4L2 DHRS7B DHTKD1
DHX29 DHX35 DHX38 DHX40 DHX57 DIAPH1 DIAPH3 DIPK1A DIRAS2 DIRAS3 DIRC3 DIS3L2 DISP2 DKK2 DKK4 DLD DLEU7 DLGAP1 DLL3 DLX1 DLX2 DLX4 DLX6 DMAC2L DMAP1
DMC1 DMD DMRTA1 DMXL1 DNAAF10 DNAAF19 DNAAF3 DNAAF4-CCPG1 DNAAF5 DNAAF8 DNAH10 DNAH11 DNAH12 DNAH14 DNAH6 DNAH8 DNAI3 DNAI4 DNAJB11 DNAJC10 DNAJC11 DNAJC12 DNAJC17 DNAJC19 DNAJC22
DNAJC24 DNAJC27 DNAJC28 DNAJC3 DNAL1 DNASE1L1 DNER DNM2 DNPH1 DNTTIP2 DOC2A DOCK1 DOCK2 DOCK3 DOCK6 DOCK8 DOCK9 DOK4 DOK6 DOK7 DOLK DOLPP1 DONSON DORIP1 DPCD
DPF3 DPH1 DPH2 DPH3 DPH5 DPH6 DPP3 DPP7 DPY19L2 DPY19L2P2 DPY19L2P4 DPY19L3 DPY30 DPYS DPYSL2 DPYSL4 DPYSL5 DRAM2 DRC1 DRC11 DRC2 DRD1 DRD2 DRD4 DRG1
DROSHA DSCC1 DSN1 DTNBP1 DTWD2 DTX3 DTX3L DUOXA1 DUS2 DUS3L DUSP16 DUSP18 DUSP2 DUSP23 DUSP26 DUSP28 DUSP4 DUSP8 DXO DYDC1 DYDC2 DYNC1H1 DYNC1I1 DYNC2H1 DYNC2I2
DYNLRB1 DYNLRB2 DYNLT2 DYNLT3 DYNLT4 DYNLT5 DYRK3 DYSF DZANK1 E2F4 E2F8 EAF2 EBF1 EBF2 EBF4 EBI3 EBP ECD ECE2 ECHDC3 ECM2 ECPAS ECRG4 ECT2L EDA
EDC3 EDF1 EEF1A2 EEF1AKMT3 EEF1B2 EEF1DP3 EEF1G EEF2KMT EFCAB10 EFCAB12 EFCAB13 EFCAB6 EFCAB7 EFHD1 EFHD2 EFNA1 EFNA4 EFNA5 EFNB3 EFS EGF EGFLAM EGLN3 EGR4 EHHADH
EIF1AD EIF2B1 EIF2B4 EIF2B5 EIF2S3 EIF3G EIF3I EIF3J EIF3K EIF3L EIF4A3 EIF4E1B EIF4EBP3 EIF5 EIF5B ELAPOR2 ELAVL2 ELMOD1 ELMOD2 ELMOD3 ELOB ELOF1 ELOVL1 ELOVL3 ELP1
ELP2 ELP3 ELP4 ELP5 EMB EMC1 EMC4 EMC7 EMC8 EMID1 EMILIN3 EML1 EML2 EML5 EMSY EN2 ENAH ENDOD1 ENDOV ENGASE ENHO ENKD1 ENO4 ENOX1 ENPEP
ENPP1 ENPP2 ENPP3 ENPP5 ENSA ENTPD3 ENTPD5 ENTPD8 ENTR1 ENTREP2 ENY2 EOMES EP400P1 EPB41 EPB41L4A EPCAM EPHA3 EPHA5 EPHB6 EPHX2 EPM2A EPO EPOP ERAL1 ERBB2
ERBB3 ERC2 ERCC3 ERCC4 ERCC6 ERCC6L ERCC6L2 ERCC8 EREG ERG ERG28 ERGIC3 ERI2 ERI3 ERICH1 ERICH3 ERICH6 ERICH6B ERLEC1 ERLIN1 ERMAP ERMARD ERN1 ERO1B ERP29
ERVMER34-1 ESR2 ESRP2 ESX1 ESYT1 ESYT3 ETF1 ETFA ETFB ETFBKMT ETFDH ETNPPL ETS1 EVI5L EVX1 EXD2 EXD3 EXO5 EXOC3 EXOC3-AS1 EXOC5 EXOC6 EXOC6B EXOG EXOSC10
EXOSC3 EXOSC7 EXPH5 EXT2 EYA1 F11R F5 FA2H FAABTP FAAH FAAP100 FABP3 FADS6 FAHD1 FAHD2A FAHD2B FAIM2 FAM114A2 FAM117A FAM120A2P FAM120AOS FAM120B FAM124A FAM124B FAM131B
FAM131C FAM135A FAM149A FAM149B1 FAM151B FAM156A FAM161A FAM161B FAM162A FAM163A FAM181B FAM184B FAM186A FAM201A FAM204A FAM20A FAM216A FAM217B FAM219A FAM220A FAM221B FAM222A FAM222B FAM229B FAM234B
FAM241A FAM241B FAM3A FAM3C FAM47E-STBD1 FAM50B FAM53A FAM66B FAM76A FAM76B FAM81A FAM86C1P FAM86C2P FAM86EP FAM86FP FAM86HP FAM90A1 FANCA FANCI FANCM FAR1 FARP2 FARS2 FARSB FASN
FASTK FASTKD2 FASTKD3 FASTKD4 FAXC FBF1 FBH1 FBLL1 FBLN2 FBLN7 FBRSL1 FBXL18 FBXL21P FBXL6 FBXL9P FBXO16 FBXO17 FBXO2 FBXO22 FBXO25 FBXO27 FBXO4 FBXO45 FBXO47 FBXO48
FBXW10 FBXW10B FBXW2 FBXW7 FBXW9 FCHO1 FCHSD2 FCRLA FCSK FDPS FDXACB1 FEM1A FEN1 FERRY3 FGD3 FGD4 FGD6 FGF1 FGF10 FGF13 FGF14-IT1 FGF19 FGF22 FGFR4 FHIP1A
FHIP1B FHIT FHOD3 FIBCD1 FIBIN FIG4 FIGNL1 FILIP1 FILIP1L FIRRM FIS1 FIZ1 FKBP10 FKTN FLACC1 FLCN FLJ13224 FLJ22184 FLJ30679 FLJ37035 FLJ42393 FLT3 FLT4 FLYWCH2 FMC1
FMN1 FMO2 FMO4 FMO5 FN3K FN3KRP FNBP1 FNBP1L FNDC4 FNDC7 FOXA1 FOXD3 FOXE1 FOXI3 FOXJ1 FOXO1 FOXO4 FOXP4 FOXQ1 FOXRED1 FOXRED2 FPGS FRA10AC1 FREM2 FRK
FRMD3 FRMD4B FRMD8 FRMPD1 FRRS1 FRRS1L FRS3 FRZB FSD1 FSIP2 FSTL5 FTCDNL1 FTH1 FTSJ3 FUBP3 FUCA1 FUCA2 FUZ FXYD5 FZD5 FZD8 G0S2 G6PD GAA GAB3
GABPA GABRA2 GAD1 GADD45G GADL1 GALK2 GALNS GALNT11 GALNT12 GALNT14 GALNT3 GALNT6 GALNTL6 GALR1 GAN GAREM1 GAREM2 GARIN5A GART GAS2 GAS2L3 GATA4 GATB GATC GATD3
GBF1 GBGT1 GBP1P1 GBP4 GBX1 GCA GCC2 GCNT2 GCOM1 GDAP1 GDAP2 GDF1 GDPD4 GDPD5 GEMIN6 GFER GFM1 GFOD2 GFOD3P GFPT2 GFRA1 GFRA2 GFUS GGACT GGCT
GGH GGPS1 GGT1 GGT5 GGT7 GHDC GHR GIMAP2 GIMAP5 GIN1 GINS1 GINS2 GINS3 GIPC1 GJB2 GJB3 GJC3 GKAP1 GLB1L2 GLDC GLDN GLE1 GLIPR2 GLMP GLO1
GLOD4 GLRA2 GLRB GLT8D1 GLYATL1 GM2A GMEB1 GMEB2 GMIP GMPPA GMPPB GMPR GMPR2 GNA14 GNAL GNAO1 GNAO1-AS1 GNAS GNAZ GNE GNG3 GNG7 GNGT2 GNL3L GNMT
GNPDA1 GNPTAB GNRHR2 GNS GOLGA1 GOLGA2 GOLGB1 GOLPH3L GOLT1A GON7 GOSR1 GOT1 GPAM GPAT3 GPATCH11 GPATCH3 GPATCH4 GPBP1L1 GPC2 GPC3 GPC4 GPD1L GPKOW GPM6B GPN3
GPR101 GPR107 GPR135 GPR137B GPR137C GPR153 GPR157 GPR160 GPR162 GPR19 GPR27 GPR3 GPR39 GPR63 GPR68 GPR75 GPR75-ASB3 GPR78 GPR83 GPRC5B GPRC5C GPRIN1 GPRIN3 GPS1 GPX3
GPX4 GPX7 GRAMD2A GREB1L GRHL3 GRIA1 GRIA2 GRIK1 GRIPAP1 GRK3 GRK4 GRN GRPEL1 GRPEL2 GRTP1 GRWD1 GSDMC GSDMD GSS GSTCD GSTM5 GSTO2 GSTT2B GTF2B GTF2E1
GTF2F1 GTF2F2 GTF2H1 GTF2H2C GTF2H2C_2 GTF2H3 GTPBP10 GTSE1 GTSE1-DT GUCD1 GUCY1A2 GUCY2EP GUSBP2 GUSBP4 GUSBP5 GXYLT1 H1-10 H1-10-AS1 H19 H2AC14 H2AC16 H2AC20 H2AC25 H2AZ2 H2BC14
H2BC18 H2BC21 H2BC26 H2BC5 H2BC9 H2BP1 H3C10 H3C11 H3C6 H4C15 HAAO HACD1 HACD2 HACD4 HACL1 HAGH HAP1 HAR1B HARBI1 HARS1 HARS2 HAS3 HAUS5 HAUS7 HAX1
HBD HBM HCG11 HCG25 HCRTR1 HDAC11 HDAC3 HDAC6 HDAC8 HDAC9 HDHD2 HEATR1 HEATR5B HEBP2 HECA HECTD3 HECW1 HELLS HELQ HENMT1 HERC1 HERC2P2 HERC3 HERC5 HERC6
HES4 HES6 HEXIM2 HEYL HFM1 HGS HHIPL1 HIBADH HIBCH HIGD1A HIGD2A HIGD2B HIKESHI HINFP HINT2 HIP1 HIRA HIRIP3 HIVEP3 HLF HMCES HMCN1 HMG20B HMGA1P7 HMGB2
HMGB3P1 HMGCLL1 HMGCS1 HMGN2 HMGN4 HMMR HMOX2 HMSD HNRNPA1L2 HNRNPKP3 HNRNPUL2 HNRNPUL2-BSCL2 HOMER2 HOOK1 HOPX HOTTIP HOXA11 HOXA11-AS HOXA13 HOXA9 HOXB13 HOXD1 HOXD13 HPDL HPS4
HPS5 HPS6 HPSE HRH1 HRH3 HS1BP3 HS2ST1 HS6ST3 HSD11B1L HSD11B2 HSD17B14 HSD17B7 HSD17B7P2 HSF1 HSPA14 HSPA4 HSPA6 HSPA8 HSPA9 HSPB2 HSPB2-C11orf52 HSPB6 HSPB7 HSPBAP1 HTR1B
HTR1E HTR2A HTR6 HTR7 HTRA1 HTRA2 HYAL3 HYDIN HYI HYKK IBA57 ICA1L ICAM5 ICOSLG ID3 IDH3A IDH3B IDH3G IDI1 IDNK IDUA IFI27L2 IFI30 IFI44L IFI6
IFIH1 IFIT3 IFNLR1 IFT172 IFT22 IFT27 IFT38 IFT56 IFT70A IFT70B IFT88 IFTAP IGFBP6 IGHMBP2 IGSF3 IGSF9 IGSF9B IK IKBKB IKBKG IKZF3 IKZF5 IL10RA IL11 IL12A
IL12RB1 IL12RB2 IL15 IL17D IL17RB IL21R IL24 IL4I1 IL5RA IL7 ILDR2 ILF3 IMMP1L IMP4 IMPA1 INAFM1 INAVA ING3 ING4 ING5 INGX INHBB INIP INMT INMT-MINDY4
INO80 INO80B INO80B-WBP1 INO80D INO80E INPP5A INPP5F INPP5J INPP5K INSIG2 INSM2 INSR INSYN2A INTS11 INTS14 INTS15 INTS4 IPPK IQCB1 IQCH IQGAP2 IRAK1 IRAK1BP1 IRAK2 IRF2
IRF2BP1 IRF5 IRF6 IRF8 IRGQ IRS4 IRX3 IRX4 ISG15 ISG20 ISL1 ISLR ISLR2 ISM2 ISOC1 ISY1 ISY1-RAB43 ISYNA1 ITGA8 ITGA9 ITGB3BP ITIH5 ITPKA ITPR1 ITPR2
ITPR3 ITPRIP ITSN1 JAG2 JAK3 JAKMIP1 JAM2 JARID2 JCAD JHY JMJD1C JMJD4 JMJD7 JMJD7-PLA2G4B JOSD2 JPH1 JPH3 JPT2 JRKL JUNB KANK3 KAT2B KAT5 KATNAL2 KBTBD11
KBTBD4 KBTBD8 KCMF1 KCNAB2 KCNB2 KCNC2 KCNC4 KCND1 KCNE3 KCNF1 KCNG3 KCNH1 KCNIP2 KCNIP3 KCNIP4 KCNJ10 KCNJ11 KCNJ12 KCNJ4 KCNJ6 KCNK10 KCNK12 KCNK15 KCNK2 KCNK3
KCNK5 KCNMB2 KCNMB4 KCNN2 KCNQ5 KCNS1 KCNS2 KCNT1 KCNT2 KCTD13 KCTD14 KCTD15 KCTD17 KCTD18 KCTD19 KCTD2 KCTD21 KCTD7 KCTD8 KDM3B KDM4A KDM6B KDM7A KDR KDSR
KHK KIAA0319 KIAA0513 KIAA1143 KIAA1586 KIAA1614 KIAA1958 KICS2 KIF12 KIF13B KIF14 KIF15 KIF16B KIF17 KIF18B KIF20A KIF20B KIF21A KIF21B KIF23 KIF24 KIF26B KIF27 KIF3A KIF3B
KIF4A KIF5A KIF6 KIF9 KIN KIRREL2 KIRREL3 KIZ KL KLB KLC4 KLF11 KLF14 KLF15 KLHDC1 KLHDC3 KLHDC4 KLHDC9 KLHL12 KLHL18 KLHL22 KLHL23 KLHL26 KLHL27 KLHL3
KLHL32 KLHL41 KLHL8 KLK13 KLRG2 KMO KMT5A KMT5C KNOP1 KPNA2 KPNA5 KPTN KRABD1 KRABD3 KRABD4 KREMEN2 KRIT1 KRT80 KRTAP1-5 KRTCAP2 KSR1 KY L2HGDH L3MBTL1 L3MBTL4
LACC1 LAMA3 LAMA5 LAMB2 LAMC3 LAMP3 LAMTOR4 LANCL1 LARGE1 LARP6 LARS2 LCA5 LCMT1 LDAH LDHC LDHD LDLRAD3 LDOC1 LENG8 LETM1 LETMD1 LGALS9 LGALSL LGI1 LGI2
LGI3 LGMN LGR5 LGR6 LHFPL1 LHFPL3 LHFPL5 LHPP LHX4 LHX6 LIG1 LIN52 LIN7A LIN7B LIN9 LINC00028 LINC00092 LINC00102 LINC00161 LINC00235 LINC00240 LINC00261 LINC00324 LINC00339 LINC00460
LINC00467 LINC00471 LINC00482 LINC00486 LINC00511 LINC00574 LINC00597 LINC00612 LINC00619 LINC00652 LINC00685 LINC00862 LINC01546 LINC01547 LINC01816 LINC01963 LINC02872 LINC02880 LINC02913 LINGO3 LINS1 LIPG LIPH LIPT1 LIPT2
LLGL1 LLGL2 LLPH LMAN2L LMBR1 LMF1 LMF2 LMNTD1 LMNTD2 LMO7 LNP1 LNPEP LNPK LOC100128398 LOC100129361 LOC100130451 LOC100130691 LOC100130950 LOC100130987 LOC100130992 LOC100131347 LOC100133091 LOC100134368 LOC100134868 LOC100270804
LOC100272217 LOC100287015 LOC100287846 LOC100288069 LOC100288181 LOC100288842 LOC100288974 LOC100289230 LOC100289361 LOC100289511 LOC100294362 LOC100379224 LOC100499484 LOC100505622 LOC100505715 LOC100505795 LOC100506023 LOC100506083 LOC100506178 LOC100506314 LOC100506474 LOC100506895 LOC100507053 LOC100507250 LOC100507462
LOC100507501 LOC100507557 LOC100507600 LOC100631378 LOC148413 LOC148696 LOC148709 LOC150776 LOC155060 LOC220729 LOC283194 LOC283299 LOC283683 LOC283856 LOC283922 LOC284023 LOC284648 LOC284798 LOC285074 LOC285484 LOC285740 LOC286189 LOC339803 LOC339874 LOC344967
LOC375196 LOC389705 LOC389765 LOC392232 LOC440434 LOC440461 LOC441242 LOC554223 LOC63930 LOC642846 LOC642852 LOC643201 LOC643387 LOC643770 LOC643923 LOC644145 LOC644554 LOC644656 LOC645434 LOC645513 LOC646626 LOC646762 LOC646999 LOC647323 LOC728024
LOC728084 LOC728323 LOC728554 LOC728613 LOC728739 LOC728743 LOC728819 LOC729506 LOC729950 LOC730102 LOC81691 LOXL4 LPAR2 LPAR3 LPAR4 LPCAT3 LPCAT4 LPIN1 LPIN2 LPIN3 LPXN LRFN2 LRFN3 LRFN5 LRGUK
LRIF1 LRIG2 LRP12 LRP3 LRP4 LRP8 LRRC1 LRRC10B LRRC15 LRRC23 LRRC3 LRRC34 LRRC36 LRRC40 LRRC41 LRRC45 LRRC49 LRRC58 LRRC71 LRRC75A LRRC75B LRRC8B LRRC8E LRRIQ1 LRRK1
LRRK2 LRRTM3 LRWD1 LSM7 LSS LTB4R LTBP3 LTBR LTC4S LTV1 LUZP2 LVRN LY6E LY6E-DT LY6K LY6S-AS1 LYAR LYN LYPD5 LYPLA2 LYRM2 LYRM4 LYRM9 LYSET LYSMD1
LYSMD2 LYST LZTR1 M1AP M6PR MACF1 MACROD2 MAD2L1 MAF MAF1 MAGEL2 MAGI1 MAIP1 MAL MALSU1 MAN2B2 MAN2C1 MANBAL MANEA MANEAL MANSC1 MAP2 MAP2K6 MAP2K7 MAP3K10
MAP3K11 MAP3K12 MAP3K21 MAP3K7CL MAP3K9 MAP6 MAP7D2 MAPK3 MAPK4 MAPK8IP1 MAPK9 MAPKAPK3 MAPKAPK5 MAPRE3 MARCHF1 MARCHF2 MARCKSL1 MARK1 MARK2P9 MARK4 MARVELD2 MARVELD3 MASP1 MAST2 MASTL
MATCAP1 MATK MATN2 MATN3 MAU2 MAX MBLAC1 MBOAT7 MBTD1 MBTPS1 MC4R MCC MCCC1 MCCC2 MCF2L MCF2L2 MCFD2 MCHR2 MCM10 MCM3 MCM4 MCM5 MCM7 MCM8 MCMDC2
MCPH1 MCRIP1 MCRS1 MCTP1 MCUB MDFI MDGA2 MDH1B MEAF6 MED10 MED11 MED16 MED18 MED19 MED22 MED23 MED26 MED28 MED29 MED30 MED6 MED7 MEGF10 MEI1 MEIOC
MEIS3 MELTF-AS1 MEOX1 MEOX2 MERTK MESD MESP2 METTL1 METTL16 METTL18 METTL21A METTL25 METTL26 METTL2A METTL2B MFAP3 MFAP3L MFN1 MFN2 MFNG MFSD11 MFSD12 MFSD2B MFSD6 MFSD8
MGAT2 MGAT4A MGC12916 MGC2889 MGC45800 MGC72080 MGMT MIA3 MIB2 MICAL1 MICOS13 MICU2 MIER1 MIF4GD MIMS1 MINAR1 MINDY4 MIPOL1 MIR1181 MIR1258 MIR1284 MIR1470 MIR152 MIR155 MIR1915
MIR199B MIR2117 MIR212 MIR22 MIR221 MIR2861 MIR30A MIR3131 MIR3150A MIR3150B MIR3154 MIR3170 MIR3180-5 MIR3185 MIR320A MIR34C MIR3621 MIR3651 MIR3655 MIR3665 MIR3926-1 MIR3926-2 MIR3973 MIR3978 MIR425
MIR4289 MIR4295 MIR4439 MIR4453HG MIR4479 MIR4519 MIR4530 MIR4645 MIR4651 MIR4683 MIR4700 MIR4708 MIR4710 MIR4738 MIR4741 MIR4757 MIR4783 MIR4787 MIR4788 MIR4792 MIR4799 MIR484 MIR497HG MIR564 MIR583
